# UGAGUAG

Organism: Homo sapiens
Source: miEAA, miRBase Seed family mature

microRNAs (1):
hsa-miR-6869-5p
